Curated Gene Ontology annotations of one organism
Evidence codes: IDA direct assay

ATP hydrolysis activity (molecular function, GO:0016887)
- C1 (Para-Rep C1): enables, IDA PMID:10559333

nucleotidyltransferase activity (molecular function, GO:0016779)
- C1: enables, IDA PMID:10559333

Organism: Faba bean necrotic yellows C1 alphasatellite
